Organism: Homo sapiens
Source: Enrichr library Azimuth 2023
Set type: marker genes of a cell type
Resource: https://azimuth.hubmapconsortium.org/

Genes (9):
- KANK2 (KN motif and ankyrin repeat domains 2)
- TPM2 (tropomyosin 2)
- PLN (phospholamban)
- PLAC9 (placenta associated 9)
- SELENOM (selenoprotein M)
- HES4 (hes family bHLH transcription factor 4)
- GPX3 (glutathione peroxidase 3)
- FLNA (filamin A)
- LBH (LBH regulator of Wnt signaling pathway)

Gene list: Lung V2 (HLCA)-ann Finest level-SM Activated Stress Response
